BL2223 (COL4A3BP)
Homo sapiens, Harmonizome dataset NURSA Protein Complexes

Set type: protein complex
Association: protein-protein complex associations by identification of protein in complex recovered using IP-MS
Measurement: protein complex by immuno-precipitation followed by mass spectrometry

Genes (178):
ACTB, ACTBL2, ACTG1, ACTG2, ACTL6A, AKAP8, ATG3, ATXN10, BLM, C4B, CAD, CALD1, CCT2, CCT3, CCT4, CCT6A, CCT7, CCT8, CDC16, CEP97, CLTC, CNOT9, COPZ1, CSNK1A1L, DCD,
DDB1, DDX19A, DDX21, DDX5, DIAPH1, EBNA1BP2, EEF1A1, EEF1A2, EEF1G, EFHD2, EIF2S1, EIF4A1, EIF4A2, EIF4G1, ENO1, EPRS1, ERCC6, EXOSC10, FASN, FHL3, FIGNL1, FIRRM, FLNA, FLNB, FNBP4,
GALNT10, GAPVD1, GAR1, GATAD2B, GCN1, GTF2I, H2AZ2, H2BC12, HDAC2, HNRNPK, HNRNPR, HNRNPU, HSP90AA1, HSP90AB1, HSPA1A, HSPA1B, HSPA1L, HSPA2, HSPA5, HSPA6, HSPA8, HSPB1, IPO5, IQGAP1, KNSTRN,
LDHA, LUZP1, MAGED2, MAP4K4, MKI67, MTA2, MYH10, MYH11, MYH9, MYO18A, NACC1, NACC2, NDRG1, NES, NFKBIE, NIBAN2, NOLC1, NPM1, NUCLEOLIN, NUMA1, PABPC4, PALB2, PCBP1, PCBP2, PCBP3,
PCMT1, PCMTD1, PDXDC1, PFKP, PGBD3, PHGDH, PLIN3, PRDX1, PRDX6, RARS1, RBBP4, RBBP7, REL, RFC2, RFC4, RIF1, RMI1, RMI2, RPA1, RPA2, RPL10A, RPL11, RPL12, RPL13, RPL13A,
RPL3, RPL7, RPL7A, RPL8, RPLP0, RPLP2, RPS14, RPS16, RPS18, RPS19, RPS3, RPS3A, RPS4X, RPS8, RUVBL1, RUVBL2, SAR1B, SEC16A, SHANK3, SHCBP1, SHMT1, SHROOM3, SQSTM1, SRPK1, TLN1,
TMPO, TNPO2, TOP2A, TOP2B, TOP3A, TPM1, TPM2, TPM3, TPM4, TRIP13, TUBA1A, TUBA1C, TUBA3E, TUBA4A, TUBB, TUBB2A, TUBB2B, TUBB3, TUBB4B, TUBB6, TUBB7P, TYMS, UBA52, VIM, WRNIP1,
YWHAE, ZBTB21, ZFYVE26
